Invasive Duct And Lobular Carcinoma
Homo sapiens, Enrichr library GeDiPNet 2023

Set type: genes associated with a disease
Resource: http://gedipnet.bicnirrh.res.in/

Genes (13):
ATF4 BAG1 BRCA1 BRCA2 CDH1 CLDN4 ERBB2 NHERF1 PTGER1 PTGS2 SERPINB5 SMAD4 SOD2
